Transcription factor: ZNF76 (zinc finger protein 76)
Species: Homo sapiens
Database: ChEA3 tissue library, urinary
Content: genes co-expressed with the factor in samples of this tissue

Co-expressed genes (300):
PCGF2, TCEA2, ARAF, ZDHHC1, CTSF, RING1, USP20, RXRB, PCSK4, PPP6R2, TMEM94, KLC4, PPP1R12C, DRC4, RUSF1, ATP6V0C, SPPL2B, CRTC1, SLC27A3, INPPL1, RAB11B, MBD6, SDR39U1, MXD4, XAB2,
PHF1, ACADVL, SLC22A17, ACTR1B, PCED1A, USF2, VPS37D, LLGL2, LRCH4, CTDSP1, NDUFV1, CCDC61, TAF1C, KAT5, ZNF467, OTUD5, ATN1, SPSB3, ZNF513, GPR108, CLSTN3, TRPT1, MAPKAPK2, HMG20B, TMEM175,
CD81, SAXO4, PIGQ, LDB1, SGSM3, ENKD1, TMEM176B, APBB3, ULK3, SEMA6C, HEXD, SNRNP70, ACP2, PTPN23, RHOT2, EBF4, NPEPL1, CCDC92, WDTC1, BTBD2, TBKBP1, YJU2B, HDAC6, UCKL1, ZSCAN18,
PTOV1, RFNG, ULK1, TMEM259, UBXN6, RHPN1, ROGDI, AP2A2, DTX3, RNF167, SELENOO, DNAJC4, CLASRP, SCNN1D, CASKIN2, PER1, RFX1, GGT7, IFT140, ZNF580, HYI, ZNF358, LZTR1, ZNF446, HIP1R,
PLA2G6, ATG4B, PPIL2, CLCN7, TLE5, PALM, NOXA1, ACO2, FIZ1, ATP13A1, MYO15B, SH3GL1P3, CXXC1, FOXP4, ZFYVE27, WBP1, MAN2C1, ACBD4, PMM1, SIRT3, SYVN1, PTMS, SH2B1, TEX264, ERF,
KAT2A, SEMA3B, PCIF1, CHKB, UQCRC1, SIN3B, TSC2, DENND6B, ECH1, RARA, ABCA2, NHERF2, ZMIZ2, TAFAZZIN, RNF31, CRIP2, ZER1, UBALD1, TUBG2, TNFSF12, TSPOAP1, PDK2, FLOT1, NXF1, SLC2A4RG,
TNS2, TYK2, MLLT1, CALCOCO1, LTBP3, EVL, DXO, PACS2, PRSS50, AIFM1, GPX4, DMPK, NINL, LMF2, OBSL1, CHRD, ZNF362, WDR6, MIB2, EVI5L, RERE, LRRC56, ZNF653, GIGYF1, PPP1R16A,
TOM1, CADM4, OGDH, LENG8, RNF208, PNPLA6, RP5-1187M17.10, PABPN1, KIAA0319L, ABTB1, RGL3, GMPR, MT-ND3, STK36, NAXD, GTPBP6, IPO13, C6orf136, AKAP8L, SUGP1, FCGRT, TRIR, WHRN, VEGFB, RAB11FIP3,
INO80E, MLLT6, MIR1199, NLRP6, TAF6L, PRPF40B, USP19, HDAC10, GSTK1, TMEM25, DAB2IP, GHDC, SLC29A2, CCDC106, BAIAP2, LCN12, HDAC5, FAM193B, GLIS2, FIS1, IRF3, GDI1, KNDC1, MATCAP1, TRIM8,
C11orf52, WBP2, BRPF3, EML3, SHC2, PAX2, FZR1, PIP5K1C, ARHGEF17, BCAM, SLC12A7, SKAP1, GNG7, SNTA1, MAP2K7, STARD3, RANBP10, SAT2, MAP3K3, ELFN1, GRIK5, QTRT1, KLHL22, CASTOR1, DALRD3,
B4GALNT3, MED25, RNF44, GRIPAP1, GBA2, TMEM8B, EXD3, PC, SCYL1, WASH2P, PRDX5, ADAMTS13, SLC25A29, TMEM219, LRRC75B, ARHGAP4, MLXIPL, CARMIL3, D2HGDH, AC009336.19, IFT122, RARRES2, CNPPD1, ADAMTSL2, FITM1,
EPHX2, ZBTB22, RPL28, JUND, PHYHD1, PNPLA7, LEMD2, RAB3IL1, DCAF11, CLCNKB, GET3, CLPTM1, DHRS12, ARMC7, C8orf82, NAPA, SLC25A42, PGAP3, KCNC3, GALT, CBX7, GCGR, TNFSF13, NFYC, MIDN
